dUMP biosynthetic process
Xenopus tropicalis, Gene Ontology annotations

The chemical reactions and pathways resulting in the formation of dUMP, deoxyuridine monophosphate (2'-deoxyuridine 5'-phosphate).

Identifier: GO:0006226
Synonyms: dUMP anabolism; dUMP biosynthesis; dUMP formation; dUMP synthesis
Parent terms: is a pyrimidine deoxyribonucleoside monophosphate biosynthetic process; is a pyrimidine deoxyribonucleotide biosynthetic process; is a dUMP metabolic process
Aspect: biological process
Evidence codes: IBA biological aspect of ancestor; IEA electronic annotation

Genes annotated directly (2):
- dctd (dCMP deaminase): involved in, IBA
- dut (deoxyuridine triphosphatase): acts upstream of or within, IEA | involved in, IBA
